EGR3 (early growth response 3) (part 1 of 7)
Homo sapiens, GTRD 20.06

Method: at least one ChIP-seq meta-cluster of the factor in the promoter, -1000 to +100 bp from the transcription start site

Bound genes (19695):
A1BG, A1BG-AS1, A2M, A2M-AS1, A2ML1, AAAS, AACS, AADAT, AAGAB, AAK1, AAMDC, AAMP, AANAT, AAR2, AARD, AARS1, AARS2, AARSD1, AASDH, AASDHPPT, AASS, AATBC, AATF, ABAT, ABCA1,
ABCA11P, ABCA15P, ABCA17P, ABCA2, ABCA3, ABCA4, ABCA5, ABCA7, ABCB1, ABCB10, ABCB4, ABCB6, ABCB8, ABCB9, ABCC1, ABCC10, ABCC11, ABCC12, ABCC13, ABCC3, ABCC4, ABCC5, ABCC8, ABCD1, ABCD3,
ABCD4, ABCE1, ABCF1, ABCF2, ABCF3, ABCG1, ABCG2, ABCG4, ABHD1, ABHD11, ABHD12, ABHD13, ABHD14A, ABHD14A-ACY1, ABHD14B, ABHD15, ABHD16A, ABHD16B, ABHD17A, ABHD17B, ABHD17C, ABHD18, ABHD2, ABHD3, ABHD5,
ABHD6, ABHD8, ABI1, ABI2, ABI3, ABI3BP, ABITRAM, ABL1, ABL2, ABLIM1, ABLIM2, ABLIM3, ABR, ABRACL, ABRAXAS1, ABT1, ABTB1, ABTB2, ABTB3, AC000035.1, AC000068.2, AC000403.1, AC001226.1, AC002044.1, AC002056.2,
AC002128.1, AC002310.2, AC002310.4, AC002347.1, AC002368.1, AC002401.1, AC002401.3, AC002456.1, AC002470.1, AC002511.1, AC003035.2, AC003043.1, AC003092.1, AC003101.2, AC003102.1, AC003681.1, AC003965.2, AC003991.1, AC004023.1, AC004080.1, AC004080.4, AC004147.1, AC004156.1, AC004233.3, AC004241.4,
AC004494.1, AC004528.1, AC004528.2, AC004706.1, AC004754.1, AC004771.3, AC004771.4, AC004803.1, AC004825.2, AC004830.2, AC004832.5, AC004839.2, AC004854.2, AC004882.2, AC004895.1, AC004908.2, AC005008.2, AC005013.1, AC005096.1, AC005154.3, AC005224.1, AC005225.2, AC005229.4, AC005253.1, AC005256.1,
AC005277.1, AC005280.1, AC005288.1, AC005332.1, AC005332.4, AC005342.1, AC005381.1, AC005387.2, AC005479.1, AC005486.1, AC005519.1, AC005520.5, AC005523.1, AC005523.2, AC005537.1, AC005586.2, AC005597.1, AC005606.2, AC005614.1, AC005625.1, AC005696.1, AC005746.2, AC005759.1, AC005779.2, AC005785.1,
AC005786.2, AC005837.4, AC005840.2, AC005901.1, AC005920.1, AC005954.2, AC005972.1, AC005972.3, AC006026.3, AC006058.3, AC006111.1, AC006116.5, AC006116.9, AC006213.2, AC006238.1, AC006299.1, AC006435.1, AC006449.1, AC006449.6, AC006483.2, AC006504.7, AC006511.4, AC006947.1, AC006960.2, AC007029.1,
AC007193.1, AC007193.2, AC007250.1, AC007375.3, AC007405.2, AC007406.5, AC007493.2, AC007563.2, AC007639.1, AC007663.3, AC007663.4, AC007686.3, AC007780.1, AC007834.1, AC007849.1, AC007881.3, AC007950.2, AC007952.6, AC007991.3, AC008035.1, AC008060.4, AC008115.1, AC008403.3, AC008406.3, AC008443.3,
AC008443.4, AC008494.3, AC008522.1, AC008567.2, AC008569.1, AC008572.1, AC008608.2, AC008622.2, AC008635.1, AC008641.1, AC008655.1, AC008667.1, AC008667.3, AC008667.4, AC008686.1, AC008731.1, AC008734.2, AC008735.2, AC008735.4, AC008736.2, AC008737.3, AC008738.1, AC008738.3, AC008742.1, AC008743.1,
AC008760.2, AC008763.1, AC008764.6, AC008764.7, AC008808.2, AC008870.3, AC008897.2, AC009041.1, AC009041.3, AC009041.4, AC009061.1, AC009065.3, AC009086.2, AC009088.3, AC009093.2, AC009093.4, AC009097.4, AC009108.2, AC009108.3, AC009126.1, AC009127.1, AC009133.2, AC009133.4, AC009159.1, AC009163.6,
AC009163.7, AC009229.2, AC009269.5, AC009292.2, AC009309.1, AC009403.2, AC009495.3, AC009511.2, AC009542.1, AC009560.1, AC009570.1, AC009656.1, AC009779.5, AC009803.3, AC009806.1, AC009812.1, AC009831.1, AC009955.4, AC009961.1, AC010163.1, AC010168.2, AC010198.1, AC010201.2, AC010223.1, AC010247.2,
AC010271.2, AC010280.1, AC010319.3, AC010336.1, AC010422.2, AC010485.1, AC010487.3, AC010504.1, AC010525.1, AC010536.3, AC010542.5, AC010654.1, AC010735.2, AC010761.1, AC010761.2, AC010761.6, AC010768.2, AC010907.2, AC010913.1, AC010969.1, AC010980.1, AC010997.2, AC010997.3, AC010997.5, AC011389.2,
AC011442.1, AC011445.1, AC011445.2, AC011450.1, AC011462.2, AC011462.4, AC011465.1, AC011466.1, AC011466.3, AC011468.5, AC011474.2, AC011479.2, AC011479.3, AC011481.1, AC011495.2, AC011495.3, AC011498.1, AC011500.3, AC011509.2, AC011511.3, AC011518.1, AC011603.3, AC011731.1, AC011815.1, AC011840.4,
AC012150.1, AC012254.3, AC012313.7, AC012358.3, AC012368.1, AC012409.1, AC012456.1, AC012485.1, AC012506.3, AC012507.3, AC012508.1, AC012508.2, AC012615.1, AC012615.4, AC012615.5, AC013356.2, AC013356.4, AC013394.1, AC013451.2, AC013480.1, AC013565.3, AC013726.1, AC013731.1, AC015660.2, AC015660.3,
AC015726.2, AC015795.1, AC015802.1, AC015802.4, AC015813.4, AC015819.1, AC015849.2, AC015871.4, AC015909.3, AC015917.2, AC016027.1, AC016229.2, AC016257.1, AC016383.1, AC016405.2, AC016526.4, AC016588.2, AC016700.3, AC016735.1, AC016773.1, AC016831.1, AC017048.2, AC017074.2, AC017083.1, AC017100.1,
AC018358.1, AC018521.4, AC018521.7, AC018552.3, AC018553.2, AC018558.1, AC018653.1, AC018653.3, AC018685.2, AC018730.1, AC018761.2, AC018761.3, AC018761.4, AC018926.2, AC019209.1, AC019211.1, AC019254.1, AC019254.2, AC019257.2, AC019294.3, AC020558.1, AC020611.2, AC020656.1, AC020658.5, AC020659.2,
AC020765.2, AC020891.1, AC020907.4, AC020910.5, AC020913.3, AC020922.3, AC020922.4, AC020934.2, AC020978.4, AC020978.6, AC020980.1, AC021016.3, AC021188.1, AC021242.3, AC021491.3, AC021549.1, AC021678.2, AC021739.2, AC021739.5, AC022001.2, AC022001.3, AC022007.1, AC022034.4, AC022079.2, AC022098.2,
AC022098.4, AC022113.1, AC022144.1, AC022146.2, AC022154.1, AC022167.2, AC022182.1, AC022364.1, AC022367.1, AC022447.2, AC022509.3, AC022558.2, AC022613.2, AC022706.1, AC022726.2, AC022784.3, AC023300.1, AC023347.1, AC023389.1, AC023421.2, AC023509.3, AC023790.2, AC023794.5, AC023794.6, AC023824.1,
AC023830.3, AC024267.3, AC024267.6, AC024560.1, AC024575.1, AC024592.1, AC024884.2, AC025031.4, AC025165.4, AC025165.5, AC025171.4, AC025259.1, AC025262.1, AC025287.2, AC025576.2, AC025754.1, AC025766.1, AC025810.1, AC026191.1, AC026202.2, AC026202.3, AC026316.2, AC026458.2, AC026471.1, AC026471.4,
AC026583.1, AC026620.1, AC026688.2, AC026691.1, AC026726.1, AC026740.1, AC026803.1, AC026803.2, AC026954.3, AC027031.2, AC027277.2, AC027307.1, AC027449.1, AC027601.3, AC027644.3, AC027682.3, AC027682.6, AC027801.1, AC027801.3, AC034102.3, AC034102.6, AC040914.1, AC040934.1, AC044849.1, AC048341.2,
AC048387.1, AC051619.7, AC051619.8, AC051649.1, AC053503.4, AC053503.5, AC055811.1, AC061961.1, AC061975.4, AC064801.1, AC064805.1, AC064836.3, AC064874.1, AC067750.1, AC067751.1, AC067817.1, AC067930.1, AC067969.2, AC068014.1, AC068025.1, AC068205.1, AC068234.3, AC068389.2, AC068418.1, AC068473.5,
AC068580.1, AC068724.1, AC068790.4, AC068831.6, AC068987.1, AC069148.1, AC069185.1, AC069213.1, AC069234.1, AC073046.1, AC073050.1, AC073176.1, AC073263.2, AC073283.2, AC073314.1, AC073389.1, AC073508.3, AC073517.1, AC073578.2, AC073626.1, AC073655.1, AC073896.4, AC073957.1, AC073957.2, AC074011.1,
AC074032.1, AC074050.2, AC074194.1, AC074212.1, AC074237.1, AC078802.1, AC078846.1, AC078850.2, AC078880.4, AC078883.2, AC078909.1, AC078909.2, AC078929.1, AC079171.1, AC079174.1, AC079305.1, AC079305.3, AC079313.2, AC079336.1, AC079414.3, AC079447.1, AC079610.1, AC079834.2, AC080013.5, AC080129.1,
AC080188.1, AC083843.2, AC083880.1, AC084018.1, AC084018.2, AC084125.1, AC084211.1, AC084262.1, AC084398.2, AC084809.1, AC084864.1, AC087164.1, AC087239.1, AC087257.1, AC087276.2, AC087280.2, AC087284.1, AC087289.2, AC087289.5, AC087392.5, AC087623.2, AC087741.1, AC087752.3, AC090115.1, AC090164.2,
AC090360.1, AC090559.2, AC090607.5, AC090630.1, AC090826.2, AC090922.1, AC090952.2, AC090957.1, AC091045.1, AC091062.1, AC091132.2, AC091133.3, AC091153.2, AC091167.5, AC091212.1, AC091271.1, AC091544.2, AC091564.6, AC091588.1, AC091705.1, AC091736.1, AC091965.1, AC092067.1, AC092117.1, AC092118.2,
AC092119.2, AC092119.3, AC092162.2, AC092279.1, AC092295.1, AC092376.1, AC092468.1, AC092634.4, AC092667.1, AC092675.2, AC092718.4, AC092720.1, AC092807.3, AC092941.2, AC092944.1, AC093074.1, AC093249.2, AC093484.2, AC093503.1, AC093510.2, AC093512.1, AC093520.1, AC093585.1, AC093591.2, AC093620.1,
AC093627.3, AC093627.7, AC093732.1, AC093904.1, AC093904.4, AC096536.2, AC096649.1, AC096920.1, AC097358.2, AC097639.1, AC098614.1, AC098850.2, AC098934.4, AC099066.1, AC099343.2, AC099508.1, AC099524.1, AC099552.3, AC099684.3, AC099811.5, AC100778.2, AC100778.3, AC100786.2, AC100791.1, AC100791.2,
AC100791.3, AC100793.2, AC100810.3, AC100830.2, AC100835.1, AC103564.1, AC103681.2, AC103702.1, AC103724.3, AC103858.2, AC103952.1, AC104123.1, AC104417.2, AC104457.2, AC104472.1, AC104506.1, AC104534.1, AC104564.2, AC104564.3, AC104564.4, AC104564.5, AC104662.2, AC104758.2, AC104794.4, AC104985.2,
AC105020.2, AC105020.6, AC105105.3, AC105137.2, AC105206.1, AC105219.2, AC105265.3, AC105275.1, AC105275.2, AC105345.1, AC105415.1, AC105935.1, AC106028.2, AC106028.5, AC106739.1, AC106789.1, AC106795.3, AC106795.5, AC106820.4, AC106872.9, AC106874.1, AC106886.3, AC107294.1, AC107373.2, AC107884.2,
AC107980.1, AC108102.1, AC108134.2, AC108134.3, AC108142.1, AC108448.1, AC108693.2, AC109309.1, AC109597.2, AC110285.2, AC110285.4, AC110285.5, AC110285.6, AC110769.2, AC111152.2, AC111182.1, AC112176.1, AC112219.2, AC112220.2, AC112236.2, AC112484.1, AC112721.2, AC112907.3, AC113189.1, AC113346.1,
AC113391.2, AC113398.2, AC114271.1, AC114489.1, AC114803.1, AC114814.1, AC114956.1, AC114956.3, AC115102.1, AC116021.1, AC116036.2, AC116351.2, AC116456.1, AC117394.2, AC117498.1, AC118553.1, AC118755.2, AC119396.1, AC120024.1, AC120114.2, AC120498.6, AC120498.8, AC120498.9, AC121338.1, AC121338.2,
AC121757.1, AC121761.2, AC122719.2, AC124016.2, AC124057.1, AC124066.1, AC124067.1, AC124067.2, AC124784.1, AC124944.1, AC125494.1, AC125603.3, AC125613.1, AC126118.1, AC126365.1, AC126696.1, AC126755.3, AC126763.1, AC126773.6, AC127002.2, AC127024.2, AC127024.3, AC127029.2, AC127496.4, AC127496.6,
AC128709.1, AC130343.2, AC130371.2, AC130456.1, AC130650.1, AC131009.2, AC131212.1, AC131235.3, AC132872.1, AC132872.2, AC133065.1, AC133540.1, AC133550.3, AC133552.5, AC134043.2, AC134312.3, AC134312.4, AC134349.1, AC134508.1, AC134682.1, AC134772.1, AC135048.2, AC135048.3, AC135050.5, AC135178.2,
AC135178.4, AC135457.1, AC135782.3, AC136475.3, AC137579.2, AC137590.2, AC137630.3, AC137834.2, AC137894.1, AC138028.5, AC138028.6, AC138123.1, AC138207.4, AC138393.3, AC138466.1, AC138466.3, AC138932.2, AC138932.5, AC139149.1, AC139493.2, AC139530.1, AC139795.2, AC140118.1, AC142472.1, AC145124.1,
AC145207.2, AC145207.7, AC145285.3, AC145285.6, AC145423.3, AC147067.1, AC148477.2, AC211433.2, AC211476.2, AC231533.1, AC233280.1, AC233701.1, AC233992.1, AC233992.3, AC242426.2, AC242426.3, AC242842.1, AC242988.1, AC243547.2, AC243571.2, AC243585.2, AC243830.2, AC243967.3, AC244453.2, AC245014.3,
AC245041.2, AC245052.1, AC245140.2, AC245884.1, AC246787.2, AC254629.1, AC254633.1, ACAA1, ACAA2, ACACA, ACACB, ACAD10, ACAD11, ACAD8, ACAD9, ACADL, ACADM, ACADS, ACADSB, ACADVL, ACAN, ACAP1, ACAP2, ACAP3, ACAT1,
ACAT2, ACBD3, ACBD4, ACBD5, ACBD7, ACCS, ACD, ACE, ACER2, ACHE, ACIN1, ACKR2, ACKR3, ACKR5, ACLY, ACO1, ACO2, ACOT11, ACOT12, ACOT13, ACOT7, ACOT8, ACOT9, ACOX1, ACOX2,
ACOX3, ACOXL, ACP1, ACP2, ACP5, ACP6, ACP7, ACR, ACSBG1, ACSBG2, ACSF2, ACSF3, ACSL1, ACSL3, ACSL4, ACSL6, ACSM1, ACSM5, ACSS1, ACSS2, ACSS3, ACTA1, ACTA2, ACTA2-AS1, ACTB,
ACTE1P, ACTG1, ACTG1P16, ACTG1P25, ACTL6A, ACTL6B, ACTL8, ACTMAP, ACTN1, ACTN1-DT, ACTN2, ACTN3, ACTN4, ACTR10, ACTR1B, ACTR2, ACTR3, ACTR3C, ACTR5, ACTR6, ACTR8, ACTRT2, ACVR1, ACVR1B, ACVR1C,
ACVR2A, ACVR2B, ACVR2B-AS1, ACVRL1, ACY1, ACY3, ACYP1, ACYP2, AD000671.3, AD001527.1, ADA, ADA2, ADAD2, ADAD2-AS1, ADAM10, ADAM11, ADAM15, ADAM17, ADAM19, ADAM22, ADAM23, ADAM29, ADAM33, ADAM8, ADAM9,
ADAMTS1, ADAMTS10, ADAMTS12, ADAMTS13, ADAMTS14, ADAMTS15, ADAMTS16, ADAMTS16-DT, ADAMTS17, ADAMTS18, ADAMTS19, ADAMTS2, ADAMTS20, ADAMTS3, ADAMTS4, ADAMTS5, ADAMTS6, ADAMTS7, ADAMTS7P1, ADAMTS7P3, ADAMTS7P4, ADAMTS9, ADAMTS9-AS2, ADAMTSL1, ADAMTSL3,
ADAMTSL4, ADAMTSL4-AS2, ADAMTSL5, ADAP1, ADAP2, ADAR, ADARB1, ADARB2, ADAT1, ADAT2, ADAT3, ADCK1, ADCK2, ADCK5, ADCY1, ADCY2, ADCY3, ADCY4, ADCY5, ADCY6, ADCY6-DT, ADCY7, ADCY9, ADCYAP1, ADCYAP1R1,
ADD1, ADD2, ADD3, ADD3-AS1, ADGB, ADGB-DT, ADGRA1, ADGRA2, ADGRA3, ADGRB1, ADGRB2, ADGRB3, ADGRD1, ADGRD2, ADGRE2, ADGRE5, ADGRF3, ADGRF4, ADGRG1, ADGRG2, ADGRG3, ADGRG6, ADGRL1, ADGRL1-AS1, ADGRL3,
ADGRV1, ADHFE1, ADI1, ADIPOR1, ADIRF, ADISSP, ADK, ADM2, ADM5, ADNP, ADNP-AS1, ADNP2, ADO, ADORA1, ADORA2A, ADORA2B, ADPGK, ADPGK-AS1, ADPRHL1, ADPRS, ADRA1A, ADRA1B, ADRA1D, ADRA2A, ADRA2B,
ADRA2C, ADRB1, ADRM1, ADSL, ADSS1, ADSS2, ADTRP, AEBP1, AEBP2, AEN, AF001548.2, AF001550.1, AF038458.2, AF067845.5, AF106564.1, AF111167.1, AF111169.1, AF111169.2, AF129075.2, AF129408.1, AF213884.3, AF279873.3, AFAP1, AFAP1L1, AFAP1L2,
AFDN, AFF1, AFF2, AFF3, AFF4, AFF4-DT, AFG1L, AFG2A, AFG2B, AFG3L1P, AFG3L2, AFMID, AFTPH, AGA, AGAP1, AGAP2, AGAP2-AS1, AGAP3, AGBL1, AGBL3, AGBL4, AGBL5, AGBL5-AS1, AGER, AGFG2,
AGGF1, AGK, AGK-DT, AGL, AGO1, AGO2, AGO3, AGO4, AGPAT1, AGPAT2, AGPAT3, AGPAT5, AGPS, AGPS-DT, AGRN, AGTPBP1, AGTR1, AGTRAP, AGXT, AHCTF1, AHCYL1, AHCYL2, AHCYP7, AHDC1, AHI1-DT,
AHNAK, AHNAK2, AHR, AHRR, AHSA1, AHSA2P, AIDA, AIF1, AIF1L, AIFM2, AIFM3, AIG1, AIG1P1, AIMP1, AIMP2, AIP, AIRE, AIRIM, AJ239328.1, AJM1, AJUBA, AK1, AK2, AK3, AK4,
AK5, AK6, AK7, AK9, AKAIN1, AKAP1, AKAP1-DT, AKAP10, AKAP11, AKAP12, AKAP13, AKAP17A, AKAP19, AKAP2, AKAP5, AKAP7, AKAP8, AKAP8L, AKAP9, AKIP1, AKIRIN1, AKIRIN2, AKNA, AKR1A1, AKR1B1,
AKR1D1, AKR7A2, AKR7A3, AKT1, AKT1S1, AKT2, AKT3, AKTIP, AL008635.1, AL008718.2, AL008721.2, AL008726.1, AL020996.1, AL020997.2, AL021707.8, AL021878.2, AL021937.4, AL022157.1, AL022313.2, AL022315.1, AL022322.1, AL022328.1, AL022341.2, AL022724.2, AL023693.1,
AL023803.3, AL023806.1, AL023881.1, AL031186.1, AL031275.1, AL031432.3, AL031587.2, AL031665.2, AL031670.1, AL031705.1, AL031710.2, AL031714.1, AL031772.1, AL031848.2, AL033381.2, AL033528.2, AL034428.1, AL034548.1, AL035404.2, AL035691.1, AL035701.1, AL049536.1, AL049597.2, AL049648.1, AL049651.2,
AL049780.2, AL049796.1, AL049840.3, AL049840.5, AL049874.3, AL050343.3, AL050403.2, AL078645.1, AL080276.2, AL096828.1, AL096828.2, AL096828.3, AL096869.3, AL109614.1, AL109811.1, AL109811.4, AL109976.1, AL117190.2, AL117332.1, AL117335.1, AL117348.1, AL118522.1, AL118558.3, AL121578.3, AL121761.1,
AL121772.3, AL121796.1, AL121829.2, AL121885.3, AL121906.1, AL121929.1, AL121944.1, AL121970.1, AL121985.1, AL121987.1, AL121992.2, AL121999.1, AL122035.2, AL122125.1, AL132711.1, AL132712.2, AL132796.2, AL132801.1, AL132857.1, AL133215.1, AL133215.3, AL133297.1, AL133343.1, AL133346.1, AL133355.1,
AL133387.1, AL133396.2, AL133467.2, AL133551.1, AL135905.1, AL135960.1, AL136131.2, AL136131.3, AL136172.1, AL136301.1, AL136309.4, AL136361.1, AL136531.1, AL136982.2, AL137009.1, AL137024.1, AL137027.1, AL137060.3, AL137078.1, AL137127.1, AL137224.1, AL137856.1, AL138762.1, AL138767.1, AL138799.2,
AL138831.1, AL138831.2, AL138895.1, AL138966.2, AL138995.1, AL139035.1, AL139099.4, AL139193.1, AL139241.1, AL139246.1, AL139246.5, AL139280.1, AL139286.2, AL139287.1, AL139288.1, AL139384.2, AL139412.1, AL139424.1, AL157400.5, AL157414.2, AL157813.1, AL157888.1, AL157904.1, AL158055.1, AL158151.3,
AL158152.2, AL158163.1, AL158211.3, AL158801.3, AL158817.1, AL158835.2, AL160006.1, AL160271.2, AL160291.1, AL160313.1, AL160411.1, AL161645.1, AL161668.1, AL161668.4, AL161729.1, AL161729.2, AL161756.1, AL161757.3, AL161772.1, AL161785.3, AL161937.1, AL162231.2, AL162258.2, AL162311.3, AL162386.2,
AL162391.1, AL162412.1, AL162424.1, AL162426.1, AL162713.1, AL162725.2, AL163974.1, AL352984.1, AL353052.1, AL353052.2, AL353593.1, AL353622.2, AL353708.3, AL353771.1, AL353801.3, AL353803.4, AL353803.5, AL354811.1, AL354824.1, AL354861.3, AL354892.1, AL354919.1, AL354919.2, AL355001.2, AL355297.3,
AL355472.2, AL355482.1, AL355803.1, AL355994.3, AL356309.2, AL356310.1, AL356441.1, AL356481.3, AL356488.2, AL356580.1, AL356740.3, AL356752.1, AL356859.1, AL357033.1, AL357033.3, AL357078.1, AL357140.2, AL357314.1, AL357514.1, AL357673.2, AL358472.4, AL358473.1, AL358781.1, AL358790.1, AL358933.1,
AL359182.1, AL359258.2, AL359317.1, AL359397.1, AL359710.1, AL359711.2, AL359752.1, AL359764.1, AL359915.1, AL359921.2, AL360012.1, AL360169.1, AL360181.1, AL360181.4, AL365295.1, AL365330.1, AL365436.2, AL389889.1, AL390294.1, AL390719.2, AL390778.2, AL390786.1, AL390816.2, AL390835.1, AL390866.1,
AL391069.3, AL391262.1, AL391335.1, AL391421.1, AL392046.1, AL392089.1, AL442638.1, AL445248.1, AL445471.2, AL445531.1, AL445685.1, AL449266.1, AL449423.1, AL450267.1, AL450344.3, AL450468.2, AL450992.1, AL451042.1, AL451047.1, AL451070.1, AL451085.1, AL512274.1, AL512306.3, AL512380.2, AL512506.1,
AL512598.1, AL512604.3, AL512625.2, AL512770.1, AL513164.1, AL513165.1, AL513190.1, AL513211.1, AL513320.1, AL513327.1, AL513523.3, AL583722.3, AL583722.4, AL590408.1, AL590438.1, AL590644.1, AL590666.3, AL590705.1, AL590714.1, AL590787.1, AL590822.1, AL591167.1, AL591686.1, AL591845.1, AL592071.1,
AL592078.1, AL592166.1, AL592430.2, AL592494.2, AL596087.3, AL596094.1, AL596244.1, AL611929.1, AL627230.4, AL645608.2, AL645608.4, AL645608.7, AL645608.8, AL645924.1, AL645939.4, AL645941.1, AL662791.1, AL662844.4, AL662884.1, AL663074.1, AL691403.2, AL731577.2, AL732314.6, AL732437.1, AL807752.5,
AL844908.2, AL928654.2, ALAD, ALAS1, ALCAM, ALDH16A1, ALDH18A1, ALDH1A1, ALDH1A2, ALDH1A3, ALDH1B1, ALDH1L1, ALDH1L1-AS2, ALDH1L2, ALDH2, ALDH3A1, ALDH3A2, ALDH3B1, ALDH3B2, ALDH4A1, ALDH6A1, ALDH8A1, ALDH9A1, ALDOA, ALDOC,
ALG1, ALG10B, ALG11, ALG12, ALG13, ALG14, ALG1L9P, ALG2, ALG3, ALG5, ALG6, ALG8, ALG9, ALK, ALKAL2, ALKBH2, ALKBH3, ALKBH4, ALKBH5, ALKBH6, ALKBH7, ALKBH8, ALMS1, ALOX12B, ALOX15,
ALOX5, ALPK1, ALPK3, ALPL, ALPP, ALS2, ALS2CL, ALX1, ALX4, ALYREF, AMACR, AMBN, AMBP, AMBRA1, AMD1, AMDHD1, AMDHD2, AMER1, AMER3, AMFR, AMH, AMHR2, AMIGO1, AMIGO2, AMMECR1,
AMMECR1L, AMN, AMN1, AMN1-AS1, AMOT, AMOTL1, AMOTL2, AMPD2, AMPD3, AMPH, AMT, AMZ1, AMZ2, AMZ2P1, ANAPC1, ANAPC10, ANAPC11, ANAPC13, ANAPC15, ANAPC16, ANAPC2, ANAPC4, ANAPC5, ANG, ANGEL1,
ANGEL2, ANGPT4, ANGPTL1, ANGPTL2, ANGPTL4, ANGPTL6, ANK1, ANK2, ANK3, ANKDD1A, ANKEF1, ANKFN1, ANKFY1, ANKH, ANKHD1, ANKHD1-DT, ANKHD1-EIF4EBP3, ANKIB1, ANKLE2, ANKMY1, ANKMY2, ANKRA2, ANKRD10, ANKRD11, ANKRD12,
ANKRD13A, ANKRD13B, ANKRD13C, ANKRD13C-DT, ANKRD13D, ANKRD16, ANKRD17, ANKRD17-DT, ANKRD18B, ANKRD19P, ANKRD20A5P, ANKRD20A8P, ANKRD23, ANKRD24, ANKRD27, ANKRD28, ANKRD29, ANKRD31, ANKRD33, ANKRD33B, ANKRD34A, ANKRD34C-AS1, ANKRD35, ANKRD36, ANKRD36B,
ANKRD36BP2, ANKRD36C, ANKRD37, ANKRD39, ANKRD42, ANKRD42-DT, ANKRD44, ANKRD46, ANKRD49, ANKRD50, ANKRD52, ANKRD54, ANKRD6, ANKRD60, ANKRD63, ANKRD65, ANKRD66, ANKRD7, ANKRD9, ANKS1A, ANKS1B, ANKS3, ANKS6, ANKZF1, ANLN,
ANO1, ANO10, ANO2, ANO3, ANO4, ANO6, ANO7, ANO8, ANO9, ANP32A, ANP32B, ANP32E, ANPEP, ANTKMT, ANTXR1, ANTXR2, ANTXRL, ANXA11, ANXA2, ANXA3, ANXA4, ANXA5, ANXA6, ANXA7, ANXA9,
AOAH, AOC3, AOC4P, AOPEP, AOX1, AP000240.1, AP000347.2, AP000350.5, AP000355.1, AP000432.1, AP000547.3, AP000640.1, AP000692.2, AP000697.1, AP000721.2, AP000769.2, AP000777.1, AP000777.2, AP000781.1, AP000785.1, AP000808.1, AP000821.1, AP000879.2, AP000892.1, AP000894.3,
AP000894.4, AP000911.1, AP000936.1, AP001007.2, AP001062.2, AP001062.3, AP001107.2, AP001107.3, AP001107.5, AP001160.2, AP001160.3, AP001178.1, AP001198.2, AP001267.1, AP001267.2, AP001363.1, AP001363.2, AP001412.1, AP001437.1, AP001453.1, AP001469.1, AP001469.3, AP001476.1, AP001476.2, AP001625.1,
AP001626.1, AP001628.2, AP001893.3, AP001970.1, AP002383.2, AP002433.1, AP002478.2, AP002770.1, AP002807.1, AP003068.1, AP003068.3, AP003071.4, AP003119.1, AP003119.3, AP003174.1, AP003396.3, AP003419.2, AP003419.3, AP003550.1, AP003555.2, AP003559.1, AP003717.1, AP004609.3, AP005264.1, AP005329.3,
AP005432.2, AP005482.2, AP005899.1, AP006287.2, AP006621.1, AP006621.4, AP006623.1, AP1AR, AP1B1, AP1B1P2, AP1G1, AP1G2, AP1G2-AS1, AP1M1, AP1M2, AP1S1, AP1S2, AP1S3, AP2A1, AP2A2, AP2B1, AP2M1, AP2S1, AP3B2, AP3D1,
AP3M1, AP3M2, AP3S1, AP3S2, AP4B1, AP4E1, AP4M1, AP4S1, AP5B1, AP5M1, AP5Z1, APAF1, APBA1, APBA2, APBA3, APBB1, APBB2, APBB3, APC, APC2, APCDD1, APCDD1L, APCDD1L-DT, APEH, APEX1,
APEX2, APH1A, APH1B, API5, APIP, APLN, APLNR, APLP1, APLP2, APMAP, APOA1, APOA4, APOBEC3B, APOBEC3C, APOBEC3D, APOBEC3F, APOBEC3G, APOBEC3H, APOC1, APOC1P1, APOC2, APOC4, APOD, APOE, APOL2,
APOL3, APOL4, APOLD1, APOLTP, APOM, APOO, APOOL, APP, APP-DT, APPBP2, APPL1, APPL2, APRT, APTR, APTX, AQP1, AQP10, AQP11, AQP3, AQP4, AQP4-AS1, AQP5, AQP5-AS1, AQP6, AQP7,
AQR, AR, ARAF, ARAP1, ARAP2, ARAP2-AS1, ARAP3, ARB2A, ARC, AREG, AREL1, ARF1, ARF3, ARF4, ARF5, ARF6, ARFGAP1, ARFGAP2, ARFGAP3, ARFGEF1, ARFGEF1-DT, ARFGEF2, ARFGEF3, ARFIP1, ARFIP2,
ARFRP1, ARG2, ARGLU1, ARHGAP1, ARHGAP10, ARHGAP11B-DT, ARHGAP12, ARHGAP17, ARHGAP18, ARHGAP19, ARHGAP19-SLIT1, ARHGAP20, ARHGAP21, ARHGAP22, ARHGAP23, ARHGAP24, ARHGAP25, ARHGAP26, ARHGAP27, ARHGAP27P1-BPTFP1-KPNA2P3, ARHGAP28, ARHGAP29, ARHGAP29-AS1, ARHGAP31, ARHGAP31-AS1,
ARHGAP32, ARHGAP33, ARHGAP35, ARHGAP39, ARHGAP4, ARHGAP40, ARHGAP42, ARHGAP42-AS1, ARHGAP44, ARHGAP44-AS1, ARHGAP45, ARHGAP5, ARHGAP6, ARHGAP8, ARHGAP9, ARHGDIA, ARHGDIG, ARHGEF1, ARHGEF10, ARHGEF10L, ARHGEF11, ARHGEF12, ARHGEF15, ARHGEF16, ARHGEF17,
ARHGEF17-AS1, ARHGEF18, ARHGEF19, ARHGEF2, ARHGEF2-AS1, ARHGEF2-AS2, ARHGEF25, ARHGEF26, ARHGEF26-AS1, ARHGEF28, ARHGEF3, ARHGEF37, ARHGEF39, ARHGEF4, ARHGEF4-AS1, ARHGEF40, ARHGEF6, ARHGEF7, ARHGEF7-AS2, ARHGEF9, ARID1A, ARID1B, ARID2, ARID3A, ARID3B,
ARID4A, ARID4B, ARID5A, ARID5B, ARIH1, ARIH2, ARIH2OS, ARK2C, ARK2N, ARL1, ARL10, ARL13B, ARL14EP, ARL14EPL, ARL15, ARL16, ARL17A, ARL2, ARL2-SNX15, ARL2BP, ARL2BPP10, ARL3, ARL4A, ARL4C, ARL4D,
ARL5A, ARL5AP3, ARL5B, ARL6IP1, ARL6IP4, ARL6IP5, ARL6IP6, ARL8A, ARL8B, ARLNC1, ARMC10, ARMC2, ARMC3, ARMC5, ARMC6, ARMC7, ARMC8, ARMC9, ARMCX2, ARMCX3, ARMCX4, ARMCX5, ARMCX5-GPRASP2, ARMCX6, ARMH1,
ARMH3, ARMH4, ARNT, ARNT2, ARNT2-AS3, ARNT2-DT, ARPC1A, ARPC1B, ARPC2, ARPC4, ARPC4-TTLL3, ARPC5, ARPC5L, ARPIN, ARPIN-AP3S2, ARPP19, ARPP21, ARRB1, ARRB2, ARRDC1, ARRDC1-AS1, ARRDC2, ARRDC3, ARRDC3-AS1, ARRDC4,
ARSA, ARSB, ARSG, ARSI, ARSJ, ART1, ART5, ARTN, ARV1, ARVCF, ASAH1, ASAH2B, ASAP2, ASAP3, ASB1, ASB13, ASB16-AS1, ASB2, ASB6, ASB7, ASB8, ASCC1, ASCC2, ASCC3, ASCL1,
ASCL2, ASF1A, ASF1B, ASGR1, ASGR2, ASH1L, ASH1L-AS1, ASH2L, ASIC1, ASIC2, ASIC4, ASIP, ASL, ASNS, ASPA, ASPDH, ASPG, ASPH, ASPHD1, ASPNAT, ASPSCR1, ASS1, ASS1P1, ASTE1, ASTL,
ASTN1, ASTN2, ASXL1, ASXL2, ASXL3, ATAD1, ATAD2, ATAD2B, ATAD3A, ATAD3B, ATAD3C, ATAD5, ATAT1, ATCAY, ATE1, ATF1, ATF2, ATF3, ATF4, ATF5, ATF6-DT, ATF6B, ATF7, ATF7-NPFF, ATF7IP,
ATF7IP2, ATG10, ATG101, ATG12, ATG13, ATG14, ATG16L1, ATG16L2, ATG2A, ATG3, ATG4A, ATG4B, ATG4C, ATG4D, ATG5, ATG7, ATG9A, ATG9B, ATIC, ATL1, ATL2, ATM, ATMIN, ATN1, ATOH1,
ATOH7, ATOH8, ATOSA, ATOSB, ATOX1, ATP10A, ATP10D, ATP11A, ATP11A-AS1, ATP11C, ATP12A, ATP13A1, ATP13A2, ATP13A3, ATP13A4, ATP1A1, ATP1A1-AS1, ATP1A2, ATP1A3, ATP1B1, ATP1B2, ATP1B3, ATP1B4, ATP23, ATP2A1,
ATP2A1-AS1, ATP2A2, ATP2A3, ATP2B1, ATP2B1-AS1, ATP2B2, ATP2B2-IT1, ATP2B3, ATP2B4, ATP2C1, ATP2C2, ATP4A, ATP5F1A, ATP5F1B, ATP5F1C, ATP5F1D, ATP5F1E, ATP5IF1, ATP5MC1, ATP5MC2, ATP5MC3, ATP5ME, ATP5MF, ATP5MF-PTCD1, ATP5MG,
ATP5MGP3, ATP5MJ, ATP5MK, ATP5PB, ATP5PD, ATP5PF, ATP5PO, ATP6AP1, ATP6AP1-DT, ATP6AP2, ATP6V0A1, ATP6V0A2, ATP6V0A4, ATP6V0B, ATP6V0C, ATP6V0D1, ATP6V0D1-DT, ATP6V0E1, ATP6V0E2, ATP6V0E2-AS1, ATP6V1A, ATP6V1B1, ATP6V1B1-AS1, ATP6V1B2, ATP6V1C1,
ATP6V1C2, ATP6V1D, ATP6V1E1, ATP6V1E2, ATP6V1F, ATP6V1G1, ATP6V1G2, ATP6V1G2-DDX39B, ATP6V1H, ATP7A, ATP7B, ATP8A1, ATP8A2, ATP8B1, ATP8B1-AS1, ATP8B2, ATP8B3, ATP8B4, ATP9A, ATP9B, ATPAF1, ATPAF2, ATPSCKMT, ATR, ATRAID,
ATRN, ATRNL1, ATRX, ATXN1, ATXN10, ATXN1L, ATXN2, ATXN2-AS, ATXN2L, ATXN3, ATXN7, ATXN7L1, ATXN7L2, ATXN7L3, ATXN7L3-AS1, ATXN8OS, AUH, AUNIP, AUP1, AURKA, AURKAIP1, AURKB, AUTS2, AVEN, AVIL,
AVL9, AVP, AVPI1, AVPR1A, AVPR1B, AVPR1B-DT, AVPR2, AWAT2, AXDND1, AXIN1, AXIN2, AXL, AZGP1, AZGP1P2, AZI2, AZIN1, AZIN2, AZU1P1, B2M, B3GALNT1, B3GALNT2, B3GALT4, B3GALT5, B3GALT5-AS1, B3GALT6,
B3GALT9, B3GAT1, B3GAT1-DT, B3GAT2, B3GAT3, B3GNT2, B3GNT3, B3GNT4, B3GNT5, B3GNT6, B3GNT8, B4GALNT1, B4GALNT2, B4GALNT3, B4GALNT4, B4GALT1, B4GALT2, B4GALT3, B4GALT4, B4GALT5, B4GALT6, B4GALT7, B4GAT1, B4GAT1-DT, B9D1,
B9D2, BAALC, BABAM1, BABAM2, BACC1, BACE1, BACE2, BACH2, BAG1, BAG2, BAG3, BAG4, BAG5, BAG6, BAHCC1, BAIAP2, BAIAP2-DT, BAIAP2L1, BAIAP2L2, BAIAP3, BAK1, BAMBI, BANF1, BANK1, BANP,
BAP1, BARD1, BARHL1, BARHL2, BARX1, BARX1-DT, BARX2, BASP1, BASP1-AS1, BATF2, BATF3, BAX, BAZ1A, BAZ1A-AS1, BAZ1B, BAZ2A, BAZ2B, BBC3, BBIP1, BBLN, BBOF1, BBOX1, BBS1, BBS12, BBS2,
BBS4, BBS7, BBS7-DT, BBS9, BBX, BCAM, BCAN-AS2, BCAP29, BCAP31, BCAR1, BCAR3, BCAS3, BCAS4, BCAT1, BCAT2, BCCIP, BCDIN3D, BCDIN3D-AS1, BCKDHA, BCKDHB, BCKDK, BCL10, BCL11A, BCL2, BCL2L1,
BCL2L11, BCL2L12, BCL2L13, BCL2L14, BCL2L2, BCL2L2-PABPN1, BCL3, BCL6, BCL6B, BCL7A, BCL7B, BCL7C, BCL9, BCL9L, BCLAF1, BCOR, BCORL1, BCR, BCRP2, BCRP3, BCRP8, BCS1L, BCYRN1, BDH1, BDKRB2,
BDNF, BDNF-AS, BDP1, BEAN1, BECN1, BEGAIN, BEND3, BEND3P2, BEND4, BEND5, BEND6, BEND7, BEST1, BEST2, BET1, BET1L, BEX1, BEX2, BEX3, BEX4, BFAR, BFSP1, BGLAP, BHLHA15, BHLHA9,
BHLHE23, BHLHE40, BHLHE40-AS1, BHLHE41, BICC1, BICD1, BICD1-AS1, BICD2, BICDL1, BICDL2, BICRA, BICRA-AS2, BICRAL, BID, BIK, BIN1, BIN3, BIRC2, BIRC3, BIRC5, BIRC6, BIRC7, BIVM, BKGD, BLACAT1,
BLACE, BLCAP, BLM, BLMH, BLOC1S1, BLOC1S2, BLOC1S3, BLOC1S4, BLOC1S5, BLOC1S5-TXNDC5, BLTP1, BLTP2, BLTP3B, BLTP3B-DT, BLVRA, BLVRB, BLZF1, BMAL2, BMERB1, BMF, BMI1, BMP1, BMP2, BMP2K, BMP2K-DT,
BMP3, BMP4, BMP6, BMP7, BMP8A, BMP8B, BMPER, BMPR1A, BMPR1B, BMPR2, BMS1, BMS1P4, BMS1P4-AGAP5, BNC1, BNC2, BNC2-AS1, BNIP1, BNIP2, BNIP3, BNIP3L, BNIPL, BOC, BOD1, BOD1L1, BOLA1,
BOLA3, BOLA3-DT, BOP1, BORA, BORCS5, BORCS7, BORCS8, BPGM, BPHL, BPI, BPIFC, BPNT1, BPNT2, BPTF, BRAF, BRAP, BRAT1, BRCA1, BRCA2, BRCC3, BRD1, BRD10, BRD2, BRD3, BRD3OS
